Organism: Rattus norvegicus
Source: Gene Ontology annotations
Aspect: cellular component
Evidence codes: IBA biological aspect of ancestor; IEA electronic annotation; ISO sequence orthology; ISS sequence or structural similarity

Genes annotated directly (8):
- Dnah2: part of, IEA; ISO
- Drc2: part of, IEA
- Dnai7: part of, ISO
- Dnah5: part of, ISO
- Drc1: part of, IEA
- Dnai3: part of, IEA; ISO
- Dnai4: part of, ISS; IBA; ISO
- Dnai2: part of, IEA; ISO

Further genes annotated to more specific terms (13):
Dnah12, Cfap70, Dnaaf19, Dnah9, Dnhd1, Odad1, Nme8, Dnah7, Dync1i2, Dnah8, Dnah1, Dnah17, Dnai1

GO term: axonemal dynein complex
A dynein complex found in eukaryotic cilia and flagella; the motor domain heads interact with adjacent microtubules to generate a sliding force which is converted to a bending motion.
Identifier: GO:0005858
Parent terms: is a dynein complex; part of axoneme
Child terms with annotated genes: inner dynein arm (6); outer dynein arm (11)
